Organism: Caenorhabditis elegans
Source: WormEnrichr library GO Biological Process AutoRIF Predicted zscore
Set type: genes predicted for the term from their co-expression with genes already linked to it

Genes (200):
icp-1, mes-3, mtk-1, emb-5, bltp-2, dpl-1, lin-54, citk-2, teg-4, tra-2, pola-1, C49F5.6, rgr-1, leo-1, smrd-1, dscc-1, gro-1, ubr-5, tim-1, mes-4, snpc-4, ndc-80, smc-4, zyg-9, scc-1,
smc-3, isw-1, apc-1, mog-7, dnsn-1, athp-1, fcd-2, top-2, efl-1, C50B6.3, brc-1, usp-48, F57C9.4, usp-46, hira-1, hrpk-2, rha-1, brf-1, T24D1.2, F54B3.1, pig-1, gldr-2, tres-1, met-2, ztf-18,
npp-6, tbck-1, Y119C1A.1, F26G1.1, lat-1, ztf-8, T07F8.4, dog-1, ZK809.5, zen-4, sna-2, hcp-1, cdc-5L, unc-59, baz-2, swsn-4, rmh-1, mcm-7, rrf-3, evl-14, duo-3, xnp-1, spr-5, bath-34, nrde-1,
sin-3, lin-49, gon-4, hel-1, ulp-2, trr-1, Y42H9AR.4, klp-19, scc-3, thoc-2, rif-1.1, eri-1, K08F9.4, sur-2, ccep-97, rcor-1, cyk-4, swsn-9, C32D5.10, rig-4, unc-40, rad-50, gfl-1, kle-2, B0511.12,
jhdm-1, aap-1, chd-1, gei-6, mre-11, C08H9.16, dsh-2, smc-5, lex-1, smgl-2, ekl-4, set-14, knl-2, hsr-9, drsh-1, smc-6, unc-71, W05H9.2, athp-2, pbrm-1, orc-1, hasp-1, pqn-59, gcn-2, polq-1,
C50F2.2, T26A5.6, lsy-12, sdc-1, mel-28, apr-1, tam-1, nmy-2, rbbp-5, set-21, ced-9, mig-5, npp-21, cdl-1, nfi-1, clk-2, glp-1, F54D5.5, ythc-2, lin-35, ani-1, mcm-10, F59E12.9, mut-7, prp-8,
pole-1, Y24F12A.1, clsp-1, ced-4, rtel-1, swsn-7, gsox-1, rod-1, atm-1, phf-10, F59E12.1, citk-1, Y50D4A.1, npp-10, ctr-9, plk-1, F12F6.1, npp-3, cfp-1, rpb-3, bmk-1, sgo-1, hmp-1, capg-1, let-418,
spdl-1, lag-1, rad-54.L2, orc-4, dna-2, him-1, mtr-4, swsn-2.2, hcp-6, daf-15, aspm-1, pcmd-1, noca-1, C28A5.1, dpy-26, sumv-1, dom-3, rsa-2, apc-17, sftb-1, srgp-1, let-502, wrm-1, C06A5.3, dcr-1

Set: histone H3 acetylation (GO:0043966)
